GO term: positive regulation of angiogenesis
Species: Canis lupus familiaris
Database: Gene Ontology annotations
Description: Any process that activates or increases angiogenesis.
Identifier: GO:0045766
Synonyms: up regulation of angiogenesis; up-regulation of angiogenesis; upregulation of angiogenesis
Parent terms: is a regulation of angiogenesis; is a positive regulation of vasculature development
Regulates: positively regulates angiogenesis
Child terms with annotated genes: positive regulation of vascular wound healing (2); positive regulation of sprouting angiogenesis (11); positive regulation of blood vessel branching (3)
Aspect: biological process
Evidence codes: IBA biological aspect of ancestor; IEA electronic annotation; ISS sequence or structural similarity

Genes annotated directly (5):
- AQP1 (aquaporin 1): involved in, ISS; IEA
- CD34 (CD34 molecule): involved in, IEA; ISS
- CXCR3 (C-X-C motif chemokine receptor 3): involved in, ISS
- FGF1 (fibroblast growth factor 1): involved in, IEA; ISS
- VEGFA (vascular endothelial growth factor A): involved in, IEA; ISS

Genes annotated directly: involved in, IEA (54):
- CCR3 (C-C motif chemokine receptor 3)
- ANGPTL3 (angiopoietin like 3)
- CCBE1 (collagen and calcium binding EGF domains 1)
- EPHA1 (EPH receptor A1)
- THBS1 (thrombospondin 1)
- HK2 (hexokinase 2)
- GATA4 (GATA binding protein 4)
- AGO2 (argonaute RISC catalytic component 2)
- SPHK1 (sphingosine kinase 1)
- C3 (complement C3)
- HIF1A (hypoxia inducible factor 1 subunit alpha)
- VEGFB (vascular endothelial growth factor B)
- HIPK2 (homeodomain interacting protein kinase 2)
- ECM1 (extracellular matrix protein 1)
- BRCA1 (BRCA1 DNA repair associated)
- WNK1 (WNK lysine deficient protein kinase 1)
- WNT5A (Wnt family member 5A)
- FLT1 (fms related receptor tyrosine kinase 1)
- AKT3 (AKT serine/threonine kinase 3)
- XBP1 (X-box binding protein 1)
- PRKCB (protein kinase C beta)
- SP1 (Sp1 transcription factor)
- AGGF1 (angiogenic factor with G-patch and FHA domains 1)
- ISL1 (ISL LIM homeobox 1)
- VEGFD (vascular endothelial growth factor D)
- GREM1 (gremlin 1, DAN family BMP antagonist)
- GDF2 (growth differentiation factor 2)
- SERPINE1 (serpin family E member 1)
- CXCL8 (C-X-C motif chemokine ligand 8)
- SFRP2 (secreted frizzled related protein 2)
- RHOB (ras homolog family member B)
- HSPB6 (heat shock protein family B (small) member 6)
- TEK (TEK receptor tyrosine kinase)
- BTG1 (BTG anti-proliferation factor 1)
- PTK2B (protein tyrosine kinase 2 beta)
- CDH5 (cadherin 5)
- PDPK1 (3-phosphoinositide dependent protein kinase 1)
- PGF (placental growth factor)
- ITGB8 (integrin subunit beta 8)
- C3AR1 (complement C3a receptor 1)
- PLCG1 (phospholipase C gamma 1)
- HMOX1 (heme oxygenase 1)
- PRKD2 (protein kinase D2)
- KDR (kinase insert domain receptor)
- ANGPT4 (angiopoietin 4)
- IL1B (interleukin 1 beta)
- NODAL (nodal growth differentiation factor)
- C5 (complement C5)
- GATA6 (GATA binding protein 6)
- MTDH (metadherin)
- ANXA3 (annexin A3)
- C5AR1 (complement C5a receptor 1)
- TLR3 (toll like receptor 3)
- VEGFC (vascular endothelial growth factor C)

Genes annotated directly: involved in, IBA; IEA (6):
- EMILIN1 (elastin microfibril interfacer 1)
- EMILIN2 (elastin microfibril interfacer 2)
- GATA2 (GATA binding protein 2)
- LRG1 (leucine rich alpha-2-glycoprotein 1)
- RAPGEF3 (Rap guanine nucleotide exchange factor 3)
- TIE1 (tyrosine kinase with immunoglobulin like and EGF like domains 1)

Further genes annotated to more specific terms (13):
ABL1 BMPER CLIC3 CTNNB1 DSG2 FOXC2 ITGA5 JAK1 JCAD JMJD8 SIRT6 TGM2 TNN
